Organism: Mus musculus
Source: Gene Ontology annotations
Aspect: cellular component
Further genes annotated only to more specific terms: 1011
Evidence codes: IEA electronic annotation; ISO sequence orthology

Genes annotated directly (5):
- Adora1 (adenosine A1 receptor): part of, ISO; IEA
- Gch1 (GTP cyclohydrolase 1): part of, ISO
- Gchfr (GTP cyclohydrolase I feedback regulator): part of, ISO
- Polr1d (polymerase (RNA) I polypeptide D): part of, IEA
- Tcp1 (t-complex protein 1): part of, IEA

Genes annotated directly: part of, IEA; ISO (5):
Aspscr1, Stk11, Strada, Vcp, Vcpkmt

GO term: intracellular protein-containing complex
A protein-containing complex located intracellularly.
Identifier: GO:0140535
Parent terms: is a protein-containing complex
Child terms with annotated genes: ubiquitin ligase complex (407); proteasome complex (59); cytosolic tRNA wobble base thiouridylase complex (1); fatty acid synthase complex (1); proteasome core complex (19); cAMP-dependent protein kinase complex (9); CAAX-protein geranylgeranyltransferase complex (2); calcium- and calmodulin-dependent protein kinase complex (5); calcineurin complex (6); protein kinase CK2 complex (3); aminoacyl-tRNA synthetase multienzyme complex (12); protein N-acetylglucosaminyltransferase complex (1); proteasome core complex, alpha-subunit complex (8); TRAPP complex (16); CCR4-NOT complex (16); CCR4-NOT core complex (6); beta-catenin destruction complex (13); RNA polymerase complex (98); glutamyl-tRNA(Gln) amidotransferase complex (3); BLOC complex (21); protein acetyltransferase complex (101); ubiquitin conjugating enzyme complex (8); mannosyltransferase complex (8); nucleotide-activated protein kinase complex (11); guanyl-nucleotide exchange factor complex (27); 4-aminobutyrate transaminase complex (1); ribonuclease H2 complex (3); CBM complex (5); Bcl3-Bcl10 complex (1); I-kappaB/NF-kappaB complex (4); elongator holoenzyme complex (6); BRCA2-MAGE-D1 complex (1); RNA cap binding complex (13); aryl hydrocarbon receptor complex (8); TOR complex (12); DNA polymerase complex (18); DBIRD complex (2); methionine adenosyltransferase complex (3); tRNA-specific adenosine-34 deaminase complex (2); nonhomologous end joining complex (8); CRD-mediated mRNA stability complex (6); tRNA-splicing ligase complex (8); centralspindlin complex (3); cytosolic [4Fe-4S] assembly targeting complex (7); ciliary transition fiber (10); BORC complex (8); protein folding chaperone complex (41); centriolar subdistal appendage (7); endonuclease complex (67)
